# autosomal dominant nonsyndromic deafness 25

Organism: Homo sapiens
Source: Alliance of Genome Resources disease annotations
Evidence codes: IAGP association of genotype and phenotype; IEA electronic annotation

An autosomal dominant nonsyndromic deafness that is characterized by postlingual onset in the second-sixth decade of life with high frequency progressive hearing loss and has material basis in mutation in the SLC17A8 gene on chromosome 12q23.

Associated genes (2):
- SLC17A8 (solute carrier family 17 member 8): implicated via orthology, IEA based on Slc17a8 (Mmu) | implicated, IAGP
- TRPV4 (transient receptor potential cation channel subfamily V member 4): implicated via orthology, IEA based on Trpv4 (Mmu)

Identifier: DOID:0110555
Synonyms: autosomal dominant deafness 25; AUTOSOMAL DOMINANT NONSYNDROMIC HEARING LOSS 25; DFNA25; SLC17A8-RELATED CONDITION
Parent terms: is a autosomal dominant nonsyndromic deafness
